Compound: PD226244
Species: Homo sapiens
Database: Probes & Drugs

Targets (7):
- RORC (RAR related orphan receptor C): biochemical pActivity 4.65
- MAPT (microtubule associated protein tau): biochemical pActivity 4.9
- GPR55 (G protein-coupled receptor 55): biochemical pActivity 5.44
- HTT (huntingtin): biochemical pActivity 6.05
- LMNA (lamin A/C): biochemical pActivity 4.45
- NPSR1 (neuropeptide S receptor 1): biochemical pActivity 4.9
- HSF1 (heat shock transcription factor 1): cellular pActivity 4.7
